microRNA set: ADAM8
Species: Homo sapiens
Database: miEAA, miRTarBase mature

microRNAs (1):
hsa-miR-335-5p
